Organism: Homo sapiens
Source: Human Phenotype Ontology gene annotations

Genes with this phenotype in their diseases (13):
- ALG6 (ALG6 alpha-1,3-glucosyltransferase): ALG6-CDG (ORPHA:79320, very rare)
- ANGPTL3 (angiopoietin like 3): familial hypobetalipoproteinemia 2 (OMIM:605019)
- APOA5 (apolipoprotein A5): hyperlipoproteinemia type V (OMIM:144650)
- APOB (apolipoprotein B): familial hypobetalipoproteinemia 1 (OMIM:615558, 4/4)
- APOC3 (apolipoprotein C3): apolipoprotein c-III deficiency (OMIM:614028)
- B4GALT1 (beta-1,4-galactosyltransferase 1): (OMIM:620364); B4GALT1-CDG (ORPHA:79332, frequent)
- FDFT1 (farnesyl-diphosphate farnesyltransferase 1): squalene synthase deficiency (OMIM:618156, 3/3)
- GPIHBP1 (glycosylphosphatidylinositol anchored high density lipoprotein binding protein 1): hyperlipoproteinemia, type 1D (OMIM:615947, 1/1)
- LDLRAP1 (low density lipoprotein receptor adaptor protein 1): hypercholesterolemia, familial, 4 (OMIM:603813, 3/3)
- MSMO1 (methylsterol monooxygenase 1): microcephaly-congenital cataract-psoriasiform dermatitis syndrome (OMIM:616834, 1/1)
- MTTP (microsomal triglyceride transfer protein): Abetalipoproteinemia (ORPHA:14, frequent)
- NGLY1 (N-glycanase 1): Alacrimia-choreoathetosis-liver dysfunction syndrome (ORPHA:404454, frequent)
- SAR1B (secretion associated Ras related GTPase 1B): chylomicron retention disease (OMIM:246700)

Phenotype: Decreased circulating LDL-C concentration
The concentration of low-density lipoprotein cholesterol in the blood circulation is below the lower limit of normal.
Identifier: HP:0003563
Synonyms: Decreased circulating low-density lipoprotein levels; Decreased LDLc concentration; Decreased low-density lipoprotein cholesterol concentration; Decreased low-density lipoprotein cholesterol level; Decreased low-density lipoprotein cholesterol level in blood; Hypobetalipoproteinemia
Parent terms: is a Hypolipoproteinemia; is a Abnormal LDL cholesterol concentration
Child terms with annotated genes: Abetalipoproteinemia (1)
